microRNA set: negative regulation of formation of translation preinitiation complex (GO:1901194)
Species: Homo sapiens
Database: miEAA, GO Annotations indirect mature

microRNAs (72):
hsa-miR-4784, hsa-miR-181b-5p, hsa-miR-518f-5p, hsa-miR-4802-5p, hsa-miR-522-5p, hsa-miR-6858-5p, hsa-miR-4710, hsa-miR-519a-5p, hsa-miR-544a, hsa-miR-3202, hsa-miR-765, hsa-miR-181c-5p, hsa-miR-4742-5p, hsa-miR-6738-3p, hsa-miR-6879-5p, hsa-miR-518d-5p, hsa-miR-26a-5p, hsa-miR-197-3p, hsa-miR-519b-5p, hsa-miR-4689, hsa-miR-7113-5p, hsa-miR-181d-5p, hsa-miR-4436b-3p, hsa-miR-196a-3p, hsa-miR-6508-5p,
hsa-miR-8067, hsa-miR-552-3p, hsa-miR-92a-3p, hsa-miR-519c-5p, hsa-miR-6837-5p, hsa-miR-6894-5p, hsa-miR-6071, hsa-miR-518e-5p, hsa-miR-3150b-3p, hsa-miR-766-5p, hsa-miR-7154-3p, hsa-miR-4649-5p, hsa-miR-320a-3p, hsa-miR-7977, hsa-miR-410-5p, hsa-miR-125a-3p, hsa-miR-526a-5p, hsa-miR-214-5p, hsa-miR-6721-5p, hsa-miR-523-5p, hsa-miR-138-2-3p, hsa-miR-4777-5p, hsa-miR-6717-5p, hsa-miR-3678-5p, hsa-miR-6735-5p,
hsa-miR-103a-2-5p, hsa-miR-181a-5p, hsa-miR-4262, hsa-miR-323b-5p, hsa-miR-6514-3p, hsa-miR-4632-5p, hsa-miR-576-5p, hsa-miR-3928-3p, hsa-miR-520c-5p, hsa-miR-6828-3p, hsa-miR-3912-3p, hsa-miR-3915, hsa-miR-769-3p, hsa-miR-4476, hsa-miR-7843-5p, hsa-miR-6729-5p, hsa-miR-141-5p, hsa-miR-4685-5p, hsa-miR-494-5p, hsa-miR-6876-5p, hsa-miR-877-3p, hsa-miR-6811-3p
